increased histone H2B-K119 ubiquitination at pericentromeric heterochromatin during vegetative growth
Schizosaccharomyces pombe, PomBase single-locus phenotype annotations

A cellular process phenotype observed in the vegetative growth phase of the life cycle in which ubiquitination of lysine at position 119 of histone H2B is increased at pericentromeric heterochromatin. Lysine 119 corresponds to the conserved C-terminal lysine of H2B.

Identifier: FYPO:0007895
Parent terms: is a increased histone H2B-K119 ubiquitination during vegetative growth

Genes whose perturbation gives this phenotype (1):
- pob3 (histone H2A-H2B chaperone, FACT complex subunit Pob3): pob3delta (deletion, Chromatin immunoprecipitation experiment) PMID:34731638
